Organism: Homo sapiens
Source: Enrichr
Each entry lists genes read from a pathway figure of a published paper.

ATG3, ATG10, ULK2, ATG7, ATG5, ATG13, ATG12 (PMC6387281 F1)
NRP2, TAFAZZIN, RAC1, BMI1, GLI1 (PMC6387347 F1)
JUN, SMURF2, RIDA, MYC, GAPDH-PS15, GAPDH (PMC5249061 F6)
APOC1, AHSG, CFH, TEF, SERPINF2, APOA4 (PMC6388657 F6)
BRD4, CDK9, MAX, CDK7, USP7, PLK1, MYC, AURKA (PMC5837124 F3)
MTHFD2, PSAT1, SHMT2, PHGDH, PSPH (PMC6388767 F1)
LYN, KIT, SYK, GAB2, FYN, GRB2, IL3 (PMC3004523 F2)
SRC, RALA, RACGAP1, ILK, TCF4, RALGDS, MTOR (PMC6390811 F1)
DROSHA, AGO1, DGCR8, CCR4, RAN, DCP2 (PMC6391339 F1)
ENTPD1, ENTPD2, ENTPD3, ENPP1, ADO, ADA (PMC6391454 F4)
IRS1, AKT1, PTEN, TSC2, TSC1, PDK1 (PMC6391709 F5)
EGF, SP1, HSF1, E2F1, TNF, MTOR (PMC6391774 F4)
EGF, PRLR, STAT3, PRL, EGFR, JAK2 (PMC6393348 F2)
LIMK1, PDPK1, NOXO1, RHO, NOX1 (PMC6393772 F2)
SRC, ZEB2, CDH2, BRAF, SOD3, SOD2 (PMC6393772 F6)
SMAD3, SMAD2, SMAD4, SMURF2, SMURF1, SMAD7, TGFBR1 (PMC6394552 F4)
WWTR1, KIF2A, ERBB2, HEG1, TRPV4, NRG1, CCM2, WNT9B (PMC6394863 F6)
BMP4, BMPR2, SMAD5, BMP2, SMAD4, GSC, PRDM14, PGC (PMC3964053 F4)
FAS, CAV1, B3GALT5, CASP3, FADD, FUT2, EGFR, CD44 (PMC6397564 F6)
TGFB1, FGR, GCLC, CFH, TNMD, AXIN1, ENG, SCYL3 (PMC3086918 F1)
SOX2, IRS1, IGFBP6, MYOG, PAX7, IGF1, MTOR, PAX3 (PMC6397983 F12)
FGF18, SHH, IFT88, FOXF2, KIF3A, PRICKLE1, GLI3 (PMC6398499 F3)
TBX1, CYP26B1, ALDH1A3, LRP6, FGF10 (PMC6398499 F4)
CERS4, CERS5, CERS6, CERK, GC, CERS1, CERS2, CERS3 (PMC6398521 F4)
SPTLC1, UGCG, SGPL1, SPTLC2, KDSR, HEXB, CERS3 (PMC6399501 F2)
DHH, SHH, SMO, HHIP, IHH, GLI2, GLI1, GLI3 (PMC5753398 F1)
LATS2, LATS1, DLG1, DLG5, TAFAZZIN, MST1, FAT1, SCRIB (PMC6400555 F3)
GCSH, GLDC, ALDH1L1, CPS1, PHGDH, PSPH (PMC6400990 F2)
GPR35, HAAO, ACMSD, AHR, KMO (PMC6400995 F1)
LSM8, LSM7, LSM2, LSM1, LSM6, LSM5, LSM4, LSM3 (PMC6401655 F1)
ACLY, PAICS, PRM2, TIGAR, FASN, PPAT, DLST, PGD (PMC6402450 EV2)
FABP4, ABCA1, FAS, CD36, TLR4 (PMC6402888 F2)
ITGB1, BMPR2, SMAD4, SMAD1, ITGAX (PMC6403405 F8)
PRR5, ULK1, RICTOR, DEPTOR, ATG13 (PMC6406581 F3)
SMUG1, NEIL3, OGG1, PNKP, NEIL2, POLG, NEIL1 (PMC6406942 F2)
APP, CDK5, CDK4, CDK2, MTOR (PMC6407038 F3)
SMO, SUFU, PTCH1, ITCH, GLI1, C2, NUMB, GLI3 (PMC6407099 F3)
EGF, ERBB4, ERBB2, TGFA, HBEGF, EGFR (PMC3757375 F1)
CDKN2C, SP1, CDK6, CDK4, E2F4, TGFBR1, CDC25B (PMC6463794 F6)
TGFB1, SMAD3, SMAD2, SMAD4, MMP2, TGFBR1, TGFBR2 (PMC6407676 F10)

Collection: PFOCR Pathways 2023
